Organism: Homo sapiens
Source: miEAA, NPInter mature

microRNAs (39):
- hsa-miR-1294
- hsa-miR-326
- hsa-miR-548d-3p
- hsa-miR-183-3p
- hsa-miR-3176
- hsa-miR-330-3p
- hsa-miR-561-3p
- hsa-miR-28-3p
- hsa-miR-126-3p
- hsa-miR-93-3p
- hsa-miR-140-3p
- hsa-miR-4283
- hsa-miR-877-3p
- hsa-miR-520a-3p
- hsa-miR-1972
- hsa-miR-766-3p
- hsa-miR-637
- hsa-miR-573
- hsa-miR-1275
- hsa-miR-149-3p
- hsa-miR-1264
- hsa-miR-491-3p
- hsa-miR-3187-3p
- hsa-miR-505-3p
- hsa-miR-661
- hsa-miR-542-3p
- hsa-miR-4270
- hsa-miR-340-5p
- hsa-miR-298
- hsa-miR-548x-3p
- hsa-miR-922
- hsa-miR-759
- hsa-miR-605-5p
- hsa-miR-497-3p
- hsa-miR-3157-5p
- hsa-miR-193b-3p
- hsa-miR-744-3p
- hsa-miR-762
- hsa-miR-221-3p

microRNA set: TRIM28
